Relations of Homo sapiens ZNF133 in curated interaction databases, through Pathway Commons

ZNF133 interacts with APP (IntAct) [PMID 31413325, 35914814]; CLPP (IntAct/BioGRID) [PMID 28514442]; DAP3 (IntAct/BioGRID) [PMID 28514442, 33961781]; EPHA1 (IntAct) [PMID 31413325]; FOS (IntAct/BioGRID) [PMID 20195357]; FTL (IntAct/BioGRID) [PMID 28514442]; HNF4A (BIND) [PMID 14988562]; HNRNPL (BioGRID) [PMID 28611215]; HTT (IntAct) [PMID 17500595]; ILK (IntAct/BioGRID) [PMID 21900206]; KRTAP10-7 (IntAct/BioGRID) [PMID 25416956]; MAPK6 (IntAct/BioGRID) [PMID 21900206]; MCAT (BioGRID) [PMID 33961781]; MDM2 (IntAct/BioGRID) [PMID 20195357]; MRPS18B (BioGRID) [PMID 33961781]; MRPS2 (IntAct/BioGRID) [PMID 28514442, 33961781]; MRPS23 (IntAct/BioGRID) [PMID 28514442]; MRPS24 (BioGRID) [PMID 33961781]; MRPS7 (IntAct/BioGRID) [PMID 28514442, 33961781]; MRS2 (IntAct/BioGRID) [PMID 28514442, 33961781]; MTERF3 (BioGRID) [PMID 33961781]; PDPK1 (IntAct/BioGRID) [PMID 21900206]; RPS27A (IntAct/BioGRID) [PMID 28514442, 33961781]; SAV1 (IntAct/BioGRID) [PMID 28514442, 33961781]; SH2D4A (BioGRID) [PMID 33961781].
ZNF133 interacts with STK3 (IntAct/BioGRID) [PMID 28514442, 33961781]; STK4 (IntAct/BioGRID) [PMID 28514442, 33961781]; TIAM1 (IntAct) [PMID 35914814]; TPD52 (IntAct/BioGRID) [PMID 28514442]; TRIM24 (IntAct/BioGRID) [PMID 28514442, 33961781]; TRIM28 (BioGRID) [PMID 8769649].